pentose biosynthetic process
Canis lupus familiaris, Gene Ontology annotations

The chemical reactions and pathways resulting in the formation of a pentose, any monosaccharide with a chain of five carbon atoms in the molecule.

Identifier: GO:0019322
Synonyms: pentose anabolism; pentose biosynthesis; pentose formation; pentose synthesis
Parent terms: is a pentose metabolic process; is a monosaccharide biosynthetic process
Aspect: biological process
Evidence codes: IEA electronic annotation

Genes annotated directly (1):
- G6PD (glucose-6-phosphate dehydrogenase): involved in, IEA
